MP_HYPERCHROMASIA
Mus musculus, MSigDB 2026.2.Mm, Mammalian Phenotype Ontology

increased capacity of a cell to stain with dye; usually refers to staining of cell nuclei with hematoxylin

Exact source: MP:0002814

Members (6):
- Ank1 (ankyrin 1, erythroid)
- Exoc6 (exocyst complex component 6)
- Fancl (Fanconi anemia, complementation group L)
- Hk1 (hexokinase 1)
- Rnf43 (ring finger protein 43)
- Slc4a1 (solute carrier family 4 (anion exchanger), member 1)
